Set: MP:0000691 enlarged spleen
Species: Mus musculus
Database: Enrichr library MGI Mammalian Phenotype 2017
Set type: genes associated with a phenotype

Genes (273):
Sptb, Cbl, Rasa3, Jak2, Hgsnat, Il2ra, Smpd1, Pcsk1, Mgat2, Atp4a, Ighm, Cd5, Fen1, Fzd9, Jak1, Foxp3, Prdx1, Runx1, Neu1, Prkab1, Sipa1, Slc4a4, Wwox, Foxo3, Ccr2,
Git2, Relb, Ercc2, Pawr, Coro1a, Mtss1, Hmox1, Man2a1, Uros, Nfe2l2, Trp53, Tnfaip3, B3gnt7, Mst1r, Mdm2, Cxcr2, Chd2, Il2rb, C9orf72, Atm, Ascc2, Pfkm, Bscl2, Mir144, Kit,
Pklr, Picalm, Nmnat3, RNASET2, Cdkn1a, Lat2, Azgp1, Npm1, Trim37, Crebbp, Tet2, Hprt1, Prkcd, Lhcgr, Tnxb, Abcb4, Def6, Fli1, Pole, Mir142hg, Lgmn, Spta1, Bmf, Dck, Sh2b3,
Sirpa, Flvcr1, Skil, Tnip1, Tnfrsf11a, Tgfbi, Plcb2, Sirt1, Steap3, Ctsg, B4galt1, Lepr, Trim21, F9, Add2, Fshr, Fas, Krt8, Myc, Il2, Ifng, Spi1, Scarb1, Erap1, Ung,
Prkg1, Mefv, Fasl, Bnip3l, Zdhhc13, Asxl1, Smurf2, Sharpin, Ctsa, Rnf128, Bin3, Cd247, Bcl2l11, Mertk, Nlrp3, Ptpn11, Mark2, Itga2b, Bub1b, Procr, Stim1, Lyz1, Nfatc2, Ptpn2, Nfe2,
Pex26, Chic2, Mxi1, Ikbkg, Bcl2, Mpl, Hbb, Rapgef6, Rassf5, Asah1, Esyt2, Rigi, Smap1, Tnfsf11, Zfpm1, Mir451a, Pten, THUMPD3-AS1, Ptpn6, Cbfa2t3, Chordc1, B3gnt5, Ikzf1, Klf1, Ikzf3,
Ppm1d, Prkag1, Tcra, Inpp5d, Ppt2, Gata1, Gpx7, Flt3, Ahsp, Pdcd1, Slc29a3, Rasgrp1, Popdc3, Top3b, Fads2, Tspan33, Rel, Peli1, Itgal, Hbb-b1, Ptgs2, Myb, Lta, Nfkb1, Slc4a1,
Mfge8, Tnfrsf13b, Ing1, Prdx2, Ptpn22, Bicdl1, Kmt2a, Mir146, Lipa, Socs3, Gsdma3, Ncoa3, Serpinc1, Tlr5, Trgj2, Usp21, Itgb3, Kras, Ltbp4, Ltbr, Tbxa2r, Fcgr2b, Nlrp9b, Dkc1, Slc20a1,
Tnfsf12, Esr2, Ptprc, Pik3c2a, Ccr7, Il2rg, Irf4, Ly6a, Lyn, Exoc6, Gpr132, Sos1, Stk11, Ptch2, Epb41, Ap4e1, Lat, Mcm2, Nfkbiz, Bco2, Grk6, Mcm4, Ank1, Jak3, Irf8,
Blnk, Dcc, Nfkb2, Klf13, Prkaa2, Plcd1, E2f2, Hmga1, Rorc, Traf6, Aif1l, Ptgs1, Zfp36, Cdkn1b, Sell, Cdkn2c, Abca1, Cyp19a1, Npc1, Samd9l, Cebpa, Bax, Arhgef1, Raf1, Havcr1,
Kcnn4, Lig1, Rbm38, Sema4d, Itgb2, Pkhd1, Ahr, Dnase1, Cd47, Il6st, Cyld, Ccne1, Tbrg1, Tnf, Ncor2, Arid4a, Runx2, Aire, Sgsh, Mmp15, Scarf1, Tlr8, Srpx
